# Luteoma

Organism: Homo sapiens
Source: Harmonizome dataset DISEASES Text-mining Gene-Disease Association Evidence Scores 2025
Set type: disease
Association: gene-disease associations from automated text-mining of biomedical literature
Measurement: association by text-mining

Genes (61):
- CALB2 (calbindin 2)
- CYP19A1 (cytochrome P450 family 19 subfamily A member 1)
- FOXL2 (forkhead box L2)
- SHBG (sex hormone binding globulin)
- SRY (sex determining region Y)
- AMHR2 (anti-Mullerian hormone receptor type 2)
- CD99L2 (CD99 molecule like 2)
- GNRH1 (gonadotropin releasing hormone 1)
- CD99 (CD99 molecule (Xg blood group))
- CYP21A2 (cytochrome P450 family 21 subfamily A member 2)
- PRL (prolactin)
- AMH (anti-Mullerian hormone)
- HSD17B3 (hydroxysteroid 17-beta dehydrogenase 3)
- FSHR (follicle stimulating hormone receptor)
- NR5A1 (nuclear receptor subfamily 5 group A member 1)
- HSD3B1 (hydroxy-delta-5-steroid dehydrogenase, 3 beta- and steroid delta-isomerase 1)
- HSD3B2 (hydroxy-delta-5-steroid dehydrogenase, 3 beta- and steroid delta-isomerase 2)
- STAR (steroidogenic acute regulatory protein)
- CYP17A1 (cytochrome P450 family 17 subfamily A member 1)
- LHCGR (luteinizing hormone/choriogonadotropin receptor)
- CYP11A1 (cytochrome P450 family 11 subfamily A member 1)
- POMC (proopiomelanocortin)
- DMRT1 (doublesex and mab-3 related transcription factor 1)
- UBC (ubiquitin C)
- CYB5A (cytochrome b5 type A)
- BMP15 (bone morphogenetic protein 15)
- DHRS11 (dehydrogenase/reductase 11)
- AFP (alpha fetoprotein)
- CYP11B1 (cytochrome P450 family 11 subfamily B member 1)
- AR (androgen receptor)
- WT1 (WT1 transcription factor)
- FANCD2 (FA complementation group D2)
- TSPY1 (testis specific protein Y-linked 1)
- INSL3 (insulin like 3)
- LHX9 (LIM homeobox 9)
- GATA4 (GATA binding protein 4)
- SRD5A1 (steroid 5 alpha-reductase 1)
- WNT4 (Wnt family member 4)
- FSHB (follicle stimulating hormone subunit beta)
- SRD5A2 (steroid 5 alpha-reductase 2)
- SAYSD1 (SAYSVFN motif domain containing 1)
- EMX2 (empty spiracles homeobox 2)
- ZNF708 (zinc finger protein 708)
- CCDC38 (coiled-coil domain containing 38)
- ZFY (zinc finger protein Y-linked)
- ENO2 (enolase 2)
- AKR1C3 (aldo-keto reductase family 1 member C3)
- DCAF10 (DDB1 and CUL4 associated factor 10)
- DICER1 (dicer 1, ribonuclease III)
- CEACAM5 (CEA cell adhesion molecule 5)
- POR (cytochrome p450 oxidoreductase)
- GNRHR (gonadotropin releasing hormone receptor)
- ZNF426 (zinc finger protein 426)
- SOX9 (SRY-box transcription factor 9)
- DAZL (deleted in azoospermia like)
- KRT7 (keratin 7)
- RSPO1 (R-spondin 1)
- NR0B1 (nuclear receptor subfamily 0 group B member 1)
- REN (renin)
- SOX8 (SRY-box transcription factor 8)
- CATSPERZ (catsper channel auxiliary subunit zeta)
